Disease: 19q13.11 microdeletion syndrome
Species: Homo sapiens
Database: Orphanet rare diseases and associated genes
Description: The 19q13.11 microdeletion is characterized by several major features including pre and postnatal growth retardation, slender habitus, severe postnatal feeding difficulties, microcephaly, intellectual deficit with speech disturbance, hypospadias and ectodermal dysplasia presented by scalp aplasia, thin and sparse hair, eyebrows and eyelashes, thin and dry skin and dysplasic nails.
Identifier: ORPHA:217346
Parent terms: is a Partial deletion of the long arm of chromosome 19 syndrome; is a Multiple congenital anomalies/dysmorphic syndrome-intellectual disability; is a Genetic multiple congenital anomalies/dysmorphic syndrome-intellectual disability

Associated genes (1):
- TSHZ3 (teashirt zinc finger homeobox 3): role in the phenotype, PMID:36553458
